BL1856 (RBM14)
Homo sapiens, Harmonizome dataset NURSA Protein Complexes

Set type: protein complex
Association: protein-protein complex associations by identification of protein in complex recovered using IP-MS
Measurement: protein complex by immuno-precipitation followed by mass spectrometry

Genes (141):
- MKI67 (marker of proliferation Ki-67)
- SAP130 (Sin3A associated protein 130)
- SMARCA4 (SWI/SNF related BAF chromatin remodeling complex subunit ATPase 4)
- ACTR5 (actin related protein 5)
- CHD8 (chromodomain helicase DNA binding protein 8)
- TBL1X (transducin beta like 1 X-linked)
- MARS1 (methionyl-tRNA synthetase 1)
- KPNA2 (karyopherin subunit alpha 2)
- CKAP5 (cytoskeleton associated protein 5)
- ZBTB44 (zinc finger and BTB domain containing 44)
- RFC4 (replication factor C subunit 4)
- BBX (BBX high mobility group box domain containing)
- ZKSCAN1 (zinc finger with KRAB and SCAN domains 1)
- CLTC (clathrin heavy chain)
- TFPT (TCF3 fusion partner)
- GATAD2B (GATA zinc finger domain containing 2B)
- CDK3 (cyclin dependent kinase 3)
- HNRNPA3 (heterogeneous nuclear ribonucleoprotein A3)
- HNRNPA2B1 (heterogeneous nuclear ribonucleoprotein A2/B1)
- PSME3 (proteasome activator subunit 3)
- HELLS (helicase, lymphoid specific)
- EEF1A1 (eukaryotic translation elongation factor 1 alpha 1)
- SHKBP1 (SH3KBP1 binding protein 1)
- MATR3 (matrin 3)
- GGNBP2 (gametogenetin binding protein 2)
- RANBP2 (RAN binding protein 2)
- DDX52 (DExD-box helicase 52)
- RTKN (rhotekin)
- MYO1E (myosin IE)
- TUBB4B (tubulin beta 4B class IVb)
- HNRNPC (heterogeneous nuclear ribonucleoprotein C)
- DPF2 (double PHD fingers 2)
- KCTD3 (potassium channel tetramerization domain containing 3)
- HFM1 (helicase for meiosis 1)
- SFPQ (splicing factor proline and glutamine rich)
- ENO2 (enolase 2)
- HDAC2 (histone deacetylase 2)
- RBM14 (RNA binding motif protein 14)
- TANC2 (tetratricopeptide repeat, ankyrin repeat and coiled-coil containing 2)
- SMG1 (SMG1 nonsense mediated mRNA decay associated PI3K related kinase)
- ZNF148 (zinc finger protein 148)
- NUMA1 (nuclear mitotic apparatus protein 1)
- SIN3A (SIN3 transcription regulator family member A)
- GCN1 (GCN1 activator of EIF2AK4)
- RFC3 (replication factor C subunit 3)
- NPM1 (nucleophosmin 1)
- ARHGEF10 (Rho guanine nucleotide exchange factor 10)
- TOP2B (DNA topoisomerase II beta)
- ENAH (ENAH actin regulator)
- H2BC21 (H2B clustered histone 21)
- ARHGEF2 (Rho/Rac guanine nucleotide exchange factor 2)
- KHDRBS1 (KH RNA binding domain containing, signal transduction associated 1)
- EFTUD2 (elongation factor Tu GTP binding domain containing 2)
- SPTAN1 (spectrin alpha, non-erythrocytic 1)
- TUBB (tubulin beta class I)
- AHNAK (AHNAK nucleoprotein)
- SPTBN1 (spectrin beta, non-erythrocytic 1)
- CPS1 (carbamoyl-phosphate synthase 1)
- PCBP1 (poly(rC) binding protein 1)
- EIF4A2 (eukaryotic translation initiation factor 4A2)
- A1CF (APOBEC1 complementation factor)
- HDAC1 (histone deacetylase 1)
- HSPA5 (heat shock protein family A (Hsp70) member 5)
- POLR1A (RNA polymerase I subunit A)
- PAXIP1 (PAX interacting protein 1)
- TAF6 (TATA-box binding protein associated factor 6)
- FLNB (filamin B)
- CCT4 (chaperonin containing TCP1 subunit 4)
- DYNC1H1 (dynein cytoplasmic 1 heavy chain 1)
- MIOS (meiosis regulator for oocyte development)
- NCKIPSD (NCK interacting protein with SH3 domain)
- CLASP2 (cytoplasmic linker associated protein 2)
- NOLC1 (nucleolar and coiled-body phosphoprotein 1)
- HNRNPD (heterogeneous nuclear ribonucleoprotein D)
- SKP1 (S-phase kinase associated protein 1)
- SMARCC2 (SWI/SNF related BAF chromatin remodeling complex subunit C2)
- HSPA1L (heat shock protein family A (Hsp70) member 1 like)
- INO80E (INO80 complex subunit E)
- H2AC25 (H2A clustered histone 25)
- ACTG1 (actin gamma 1)
- TUBB2B (tubulin beta 2B class IIb)
- SUDS3 (SIN3A corepressor complex component SDS3)
- HNRNPUL2 (heterogeneous nuclear ribonucleoprotein U like 2)
- SMG9 (SMG9 nonsense mediated mRNA decay factor)
- HMBOX1 (homeobox containing 1)
- TOP2A (DNA topoisomerase II alpha)
- HNRNPA1 (heterogeneous nuclear ribonucleoprotein A1)
- FBXO11 (F-box protein 11)
- MAD1L1 (mitotic arrest deficient 1 like 1)
- FLNA (filamin A)
- LYZ (lysozyme)
- HSPA1B (heat shock protein family A (Hsp70) member 1B)
- HNRNPH2 (heterogeneous nuclear ribonucleoprotein H2)
- CDK9 (cyclin dependent kinase 9)
- DDX5 (DEAD-box helicase 5)
- TAF4 (TATA-box binding protein associated factor 4)
- RUVBL2 (RuvB like AAA ATPase 2)
- TMPO (thymopoietin)
- TUBB3 (tubulin beta 3 class III)
- INO80 (INO80 complex ATPase subunit)
- HSPA8 (heat shock protein family A (Hsp70) member 8)
- BPTF (bromodomain PHD finger transcription factor)
- TUBA1C (tubulin alpha 1c)
- SMC1A (structural maintenance of chromosomes 1A)
- CUL1 (cullin 1)
- RBM39 (RNA binding motif protein 39)
- ACTL6A (actin like 6A)
- RBM47 (RNA binding motif protein 47)
- BICRA (BRD4 interacting chromatin remodeling complex associated protein)
- HNRNPM (heterogeneous nuclear ribonucleoprotein M)
- ZNF326 (zinc finger protein 326)
- ZNF281 (zinc finger protein 281)
- INTS8 (integrator complex subunit 8)
- RFC2 (replication factor C subunit 2)
- NFRKB (nuclear factor related to kappaB binding protein)
- DDX17 (DEAD-box helicase 17)
- TCOF1 (treacle ribosome biogenesis factor 1)
- GTF2I (general transcription factor IIi)
- ELOC (elongin C)
- HNRNPK (heterogeneous nuclear ribonucleoprotein K)
- ARID4B (AT-rich interaction domain 4B)
- UBAP2L (ubiquitin associated protein 2 like)
- CCT6A (chaperonin containing TCP1 subunit 6A)
- NSUN2 (NOP2/Sun RNA methyltransferase 2)
- LMNA (lamin A/C)
- TUBA4A (tubulin alpha 4a)
- ARHGAP10 (Rho GTPase activating protein 10)
- CSNK2A2 (casein kinase 2 alpha 2)
- GTF3C2 (general transcription factor IIIC subunit 2)
- DDX3X (DEAD-box helicase 3 X-linked)
- HSPA9 (heat shock protein family A (Hsp70) member 9)
- MTA2 (metastasis associated 1 family member 2)
- U2AF2 (U2 small nuclear RNA auxiliary factor 2)
- TBL1XR1 (TBL1X/Y related 1)
- RACGAP1 (Rac GTPase activating protein 1)
- HNRNPR (heterogeneous nuclear ribonucleoprotein R)
- NONO (non-POU domain containing octamer binding)
- GNL3L (G protein nucleolar 3 like)
- HP (haptoglobin)
- PRPF4 (pre-mRNA splicing tri-snRNP complex factor PRPF4)
- TPR (translocated promoter region, nuclear basket protein)
